Organism: Homo sapiens
Source: MSigDB 2026.2.Hs, Human Phenotype Ontology

Members (5):
IPO8 CIROZ SMG8 TBX5 MYRF

Set: HP_ABNORMAL_CORONARY_SINUS_MORPHOLOGY
Abnormal coronary sinus morphology. An abnormality of the coronary sinus, which is formed by the union of the great cardiac vein and the left marginal vein and terminates in the right atrium. The coronary sinus functions to o collect deoxygenated blood from the myocardium of the heart and drain it into the right atrium. [HPO_CONTRIBUTOR:DDD_dbrown, https://orcid.org/0000-0002-0736-9199]
Exact source: HP:0011642
